Gene set: mesonephric tubule morphogenesis
Species: Homo sapiens
Database: Harmonizome dataset GO Biological Process Annotations 2015
Description: The process in which the anatomical structures of a mesonephric tubule are generated and organized. A mesonephric tubule is an epithelial tube that is part of the mesonephros. (Gene Ontology, GO_0072171)
Link: http://amigo.geneontology.org/amigo/term/GO:0072171
Set type: biological process

Genes (7):
- GPC3 (glypican 3)
- HES1 (hes family bHLH transcription factor 1)
- HNF1B (HNF1 homeobox B)
- OSR1 (odd-skipped related transcription factor 1)
- TACSTD2 (tumor associated calcium signal transducer 2)
- WNT11 (Wnt family member 11)
- WNT9B (Wnt family member 9B)
